GO term: isoquinoline alkaloid metabolic process
Species: Rattus norvegicus
Database: Gene Ontology annotations
Description: The chemical reactions and pathways involving isoquinoline alkaloids, alkaloid compounds that contain bicyclic N-containing aromatic rings and are derived from a 3,4-dihydroxytyramine (dopamine) precursor that undergoes a Schiff base addition with aldehydes of different origin.
Identifier: GO:0033076
Synonyms: isoquinoline alkaloid metabolism
Parent terms: is a alkaloid metabolic process
Child terms with annotated genes: morphine metabolic process (1); isoquinoline alkaloid catabolic process (1)
Aspect: biological process
Evidence codes: ISO sequence orthology

Genes annotated directly (1):
- Cyp2d4 (cytochrome P450, family 2, subfamily d, polypeptide 4): involved in, ISO

Further genes annotated to more specific terms (1):
- Ces2h (carboxylesterase 2H)
